PIP(18:3(9Z,12Z,15Z)/18:0)
Homo sapiens, Harmonizome dataset HMDB Metabolites of Enzymes

Link: http://www.hmdb.ca/metabolites/HMDB09996
Set type: metabolite
Association: protein-metabolite associations by manual literature curation
Measurement: association by literature curation

Genes (80):
PIGM PITPNC1 PLCB1 PLCB2 PLA1A PLCD1 ATP10B PLCB4 PIGQ PIGL PLSCR1 PLCXD1 PLEKHA8 PLCXD3 PLCD3 PLCE1 ATP11C PIGF PIGZ PIK3C3 PIK3CG ATP8B2 PLSCR4 ATP11B PIGB
PISD CAVIN2 PIK3CA INPP5D ATP8A2 ATP8A1 PLCG1 PLCH2 PLSCR3 PLCG2 PREX1 PLCXD2 PLCD4 PIK3CD PIGS PLTP PITPNM3 ATP8B4 PIGT ATP8B3 PITPNB PIGA PIGG PITPNA PIGY
PIGO PTEN PIGV PITPNM1 ATP10A PLCZ1 PITPNM2 ATP9A ATP10D PTDSS2 PIK3CB PLCH1 PLCB3 ASAP1 ACAP1 INPPL1 PIP4P1 PIGW PIGC ATP11A ATP8B1 PIGU PTDSS1 PIP4P2 PLSCR2
PIGH TPTE2 PIGX PIGN PLSCR5
